solifenacin
Homo sapiens, Probes & Drugs

Targets (14):
- CACNA1C (calcium voltage-gated channel subunit alpha1 C): cellular pActivity 5.37
- CACNA1D (calcium voltage-gated channel subunit alpha1 D): cellular pActivity 5.37
- CHRM1 (cholinergic receptor muscarinic 1): antagonist; biochemical pActivity 7.6; cellular pActivity 7.24
- KCNE1 (potassium voltage-gated channel subfamily E regulatory subunit 1): cellular pActivity 4.5
- CHRM3 (cholinergic receptor muscarinic 3): antagonist; biochemical pActivity 7.7; cellular pActivity 7.38; drug target
- KCNQ1 (potassium voltage-gated channel subfamily Q member 1): cellular pActivity 4.5
- CACNA1F (calcium voltage-gated channel subunit alpha1 F): cellular pActivity 5.37
- CHRM5 (cholinergic receptor muscarinic 5): antagonist; biochemical pActivity 7.2; cellular pActivity 7.36
- CHRM2 (cholinergic receptor muscarinic 2): antagonist; biochemical pActivity 6.9; cellular pActivity 6.58
- KCND3 (potassium voltage-gated channel subfamily D member 3): cellular pActivity 4.3
- SCN5A (sodium voltage-gated channel alpha subunit 5): biochemical pActivity 5.2; cellular pActivity 5.2
- CACNA1S (calcium voltage-gated channel subunit alpha1 S): cellular pActivity 5.37
- CHRM4 (cholinergic receptor muscarinic 4): antagonist; biochemical pActivity 6.8; cellular pActivity 6.89
- KCNH2 (potassium voltage-gated channel subfamily H member 2): biochemical pActivity 6.58; cellular pActivity 5.8
